microRNA set: RP11-553L6.5
Species: Homo sapiens
Database: miEAA, NPInter precursor

microRNAs (9):
hsa-mir-216b, hsa-mir-320a, hsa-mir-448, hsa-mir-32, hsa-mir-6807, hsa-mir-194-2, hsa-mir-29c, hsa-mir-30c-1, hsa-mir-210
